# Severe combined immunodeficiency atypical

Organism: Homo sapiens
Source: Enrichr library Rare Diseases AutoRIF Gene Lists
Set type: genes associated with a disease
Resource: https://amp.pharm.mssm.edu/geneshot/

Genes (53):
- ABO (ABO, alpha 1-3-N-acetylgalactosaminyltransferase and alpha 1-3-galactosyltransferase)
- ADA (adenosine deaminase)
- ATRX (ATRX chromatin remodeler)
- BCR (BCR activator of RhoGEF and GTPase)
- CCR5 (C-C motif chemokine receptor 5)
- CD19 (CD19 molecule)
- CD3E (CD3 epsilon subunit of T-cell receptor complex)
- CD4 (CD4 molecule)
- CDC42 (cell division cycle 42)
- CHUK (component of inhibitor of nuclear factor kappa B kinase complex)
- DCLRE1C (DNA cross-link repair 1C)
- DOCK8 (dedicator of cytokinesis 8)
- FAS (Fas cell surface death receptor)
- FAT1 (FAT atypical cadherin 1)
- FOXP3 (forkhead box P3)
- GATA2 (GATA binding protein 2)
- GHR (growth hormone receptor)
- GSC (goosecoid homeobox)
- IKBKB (inhibitor of nuclear factor kappa B kinase subunit beta)
- IKBKE (inhibitor of nuclear factor kappa B kinase subunit epsilon)
- IKBKG (inhibitor of nuclear factor kappa B kinase regulatory subunit gamma)
- IL10 (interleukin 10)
- IL15 (interleukin 15)
- IL21 (interleukin 21)
- IL21R (interleukin 21 receptor)
- IL2RG (interleukin 2 receptor subunit gamma)
- JAK1 (Janus kinase 1)
- JAK2 (Janus kinase 2)
- JAK3 (Janus kinase 3)
- KLRC2 (killer cell lectin like receptor C2)
- LIG4 (DNA ligase 4)
- LRBA (LPS responsive beige-like anchor protein)
- MAGT1 (magnesium transporter 1)
- MIP (major intrinsic protein of lens fiber)
- MTHFD1 (methylenetetrahydrofolate dehydrogenase, cyclohydrolase and formyltetrahydrofolate synthetase 1)
- NHEJ1 (non-homologous end joining factor 1)
- PGM3 (phosphoglucomutase 3)
- POLI (DNA polymerase iota)
- POMP (proteasome maturation protein)
- PRKDC (protein kinase, DNA-activated, catalytic subunit)
- PTEN (phosphatase and tensin homolog)
- RAG1 (recombination activating 1)
- RAG2 (recombination activating 2)
- REN (renin)
- RFX5 (regulatory factor X5)
- SCT (secretin)
- SH2D1A (SH2 domain containing 1A)
- STAT3 (signal transducer and activator of transcription 3)
- TIFAB (TIFA inhibitor)
- TNF (tumor necrosis factor)
- TRAF6 (TNF receptor associated factor 6)
- TYK2 (tyrosine kinase 2)
- ZAP70 (zeta chain of T cell receptor associated protein kinase 70)
